MSS1 (Mss1p)
Saccharomyces cerevisiae, TFLink, small- and large-scale evidence

Targets (2):
- FLO1 (flocculin FLO1)
- FLO11 (Flo11p)
